# calcium ion-regulated exocytosis of neurotransmitter (GO:0048791)

Organism: Mus musculus
Source: miEAA, GO Annotations indirect mature

microRNAs (42):
mmu-miR-770-3p, mmu-miR-19b-3p, mmu-miR-466o-3p, mmu-miR-466i-5p, mmu-miR-411-5p, mmu-miR-15a-5p, mmu-miR-297c-5p, mmu-miR-329-3p, mmu-miR-1971, mmu-miR-1981-5p, mmu-miR-324-3p, mmu-miR-3110-5p, mmu-miR-223-3p, mmu-miR-5125, mmu-miR-466l-5p, mmu-miR-297b-5p, mmu-miR-149-5p, mmu-miR-425-5p, mmu-miR-466k, mmu-miR-9-5p, mmu-miR-3092-3p, mmu-miR-34a-5p, mmu-miR-362-3p, mmu-miR-299a-3p, mmu-miR-466i-3p,
mmu-miR-340-5p, mmu-miR-758-3p, mmu-miR-7b-5p, mmu-miR-3097-5p, mmu-let-7b-5p, mmu-miR-26a-5p, mmu-miR-466d-5p, mmu-miR-541-5p, mmu-miR-17-5p, mmu-miR-34b-5p, mmu-miR-297a-5p, mmu-miR-696, mmu-miR-466m-3p, mmu-miR-301b-3p, mmu-miR-24-3p, mmu-miR-181a-5p, mmu-miR-19a-3p
